GO term: vacuolar proton-transporting V-type ATPase, V1 domain
Species: Canis lupus familiaris
Database: Gene Ontology annotations
Description: The V1 domain of a proton-transporting V-type ATPase found in the vacuolar membrane.
Identifier: GO:0000221
Synonyms: vacuolar hydrogen ion-transporting ATPase V1 domain
Parent terms: is a proton-transporting V-type ATPase, V1 domain; part of vacuolar proton-transporting V-type ATPase complex
Aspect: cellular component
Evidence codes: IBA biological aspect of ancestor; IEA electronic annotation; ISS sequence or structural similarity

Genes annotated directly (7):
- A0A8I3NAN5: part of, IBA
- ATP6V1C1 (ATPase H+ transporting V1 subunit C1): part of, IEA
- ATP6V1C2 (ATPase H+ transporting V1 subunit C2): part of, IEA
- ATP6V1E1 (ATPase H+ transporting V1 subunit E1): part of, IBA
- ATP6V1E2 (ATPase H+ transporting V1 subunit E2): part of, IBA
- ATP6V1G2 (ATPase H+ transporting V1 subunit G2): part of, ISS; IBA; IEA
- ATP6V1H (ATPase H+ transporting V1 subunit H): part of, IEA; IBA

Genes annotated directly: part of, IBA; IEA (6):
- A0A8I3PF02
- ATP6V1G1 (ATPase H+ transporting V1 subunit G1)
- A0A8I3N6N7
- ATP6V1G3 (ATPase H+ transporting V1 subunit G3)
- ATP6V1B2 (ATPase H+ transporting V1 subunit B2)
- ATP6V1A (ATPase H+ transporting V1 subunit A)
